Compounds and their targets, Probes & Drugs
Organism: Homo sapiens

cresatin: LMNA (biochemical pActivity 4.45)
Threoninum: LMNA (biochemical pActivity 4.45)
CHRYSANTHEMIC ACID, ETHYL ESTER: LMNA (biochemical pActivity 4.45)
ACRYLIC ACID: LMNA (biochemical pActivity 4.45)
PD010129: LMNA (biochemical pActivity 4.45)
etohexadiol: LMNA (biochemical pActivity 4.45)
CHLOROTHYMOL: LMNA (biochemical pActivity 4.45)
GAMMA-AMINO-BETA-HYDROXYBUTYRIC ACID: LMNA (biochemical pActivity 4.45)
ETIRACETAM: LMNA (biochemical pActivity 4.45)
S-(Carboxymethyl)-DL-cysteine: LMNA (biochemical pActivity 4.45)
PD061260: LMNA (biochemical pActivity 4.45)
PROPICILLIN: LMNA (biochemical pActivity 4.45)
WAY-637936: LMNA (biochemical pActivity 4.45)
WAY-625474: LMNA (biochemical pActivity 4.45)
WAY-352729: LMNA (biochemical pActivity 4.45)
WAY-233292: LMNA (biochemical pActivity 4.45)
PD227182: LMNA (biochemical pActivity 4.45)
PD227911: LMNA (biochemical pActivity 4.45)
PD228751: LMNA (biochemical pActivity 4.45)
PD229176: LMNA (biochemical pActivity 4.45)
PD229657: LMNA (biochemical pActivity 4.45)
PD230838: LMNA (biochemical pActivity 4.45)
PD231413: LMNA (biochemical pActivity 4.45)
PD231446: LMNA (biochemical pActivity 4.45)
PD231700: LMNA (biochemical pActivity 4.45)
PD233676: LMNA (biochemical pActivity 4.45)
PD233746: LMNA (biochemical pActivity 4.45)
metrifonate: LMNA (biochemical pActivity 4.45); ACE-1 (inhibitor; drug target)
WAY-301476: LMNA (biochemical pActivity 4.45); ALDH1A1 (biochemical pActivity 4.4)
PD229327: LMNA (biochemical pActivity 4.45); ALDH1A1 (biochemical pActivity 4.4)
NITROBENZENE: LMNA (biochemical pActivity 4.45); ALDH1A1 (biochemical pActivity 4.5)
WAY-352919: LMNA (biochemical pActivity 4.45); ALDH1A1 (biochemical pActivity 4.7)
WAY-351616: LMNA (biochemical pActivity 4.45); ALDH1A1 (biochemical pActivity 4.85); KDM4E (biochemical pActivity 4.45)
PD228430: LMNA (biochemical pActivity 4.45); AMPC (biochemical pActivity 6.15); RORC (biochemical pActivity 5.2)
TESTOLACTONE: LMNA (biochemical pActivity 4.45); AMPC (biochemical pActivity 6.2); MAPT (biochemical pActivity 5.05)
NALOXONE HYDROCHLORIDE: LMNA (biochemical pActivity 4.45); BLM (biochemical pActivity 7.25); MAPT (biochemical pActivity 6.75)
TROPISETRON HYDROCHLORIDE: LMNA (biochemical pActivity 4.45); HIF1A (biochemical pActivity 4.9); AMPC (biochemical pActivity 4.7)
WAY-615686: LMNA (biochemical pActivity 4.45); HPGD (biochemical pActivity 4.8)
PD232367: LMNA (biochemical pActivity 4.45); HPGD (biochemical pActivity 6.4); GAA (biochemical pActivity 5.05)
PD227537: LMNA (biochemical pActivity 4.45); IMPA1 (biochemical pActivity 7.9); ALDH1A1 (biochemical pActivity 5.25)
